Organism: Homo sapiens
Source: DSigDB
Evidence: PubChem bioassay activity

Targets (6):
- ADAM17 (ADAM metallopeptidase domain 17)
- CFTR (CF transmembrane conductance regulator)
- ITGA4 (integrin subunit alpha 4)
- NFE2L2 (NFE2 like bZIP transcription factor 2): Potency 0.206 uM; Potency 0.3264 uM
- NR3C1 (nuclear receptor subfamily 3 group C member 1)
- STAT1 (signal transducer and activator of transcription 1)

Compound: Cortisol succinate
